Organism: Homo sapiens
Source: Harmonizome dataset NURSA Protein-Protein Interactions
Set type: interacting protein
Association: protein-protein associations by co-occurrence of proteins in complexes recovered using IP-MS
Measurement: protein complex by immuno-precipitation followed by mass spectrometry

Genes (1):
KANK2

Gene set: ARSG
arylsulfatase G. The protein encoded by this gene belongs to the sulfatase enzyme family. Sulfatases hydrolyze sulfate esters from sulfated steroids, carbohydrates, proteoglycans, and glycolipids. They are involved in hormone biosynthesis, modulation of cell signaling, and degradation of macromolecules. This protein displays arylsulfatase activity at acidic pH, as is typical of lysosomal sulfatases, and has been shown to localize in the lysosomes. Alternatively spliced transcript variants have been found for this gene. [provided by RefSeq, Jun 2012] (NCBI Entrez Gene Database, 22901)
Link: http://www.ncbi.nlm.nih.gov/gene/22901
